# glycolipid biosynthetic process

Organism: Pseudomonas aeruginosa PAO1
Source: Gene Ontology annotations
Aspect: biological process
Evidence codes: IBA biological aspect of ancestor; IDA direct assay; IEA electronic annotation; IMP mutant phenotype

The chemical reactions and pathways resulting in the formation of glycolipid, a class of 1,2-di-O-acylglycerols joined at oxygen 3 by a glycosidic linkage to a carbohydrate part (usually a mono-, di- or tri-saccharide).

Genes annotated directly (6):
- PA3242 (lipid A biosynthesis lauroyl acyltransferase): involved in, IEA
- rhlC (rhamnosyltransferase): involved in, IDA PMID:11359576
- ccmC (heme exporter protein CcmC): involved in, IMP PMID:16824107
- PA0011 (lipid A biosynthesis lauroyl acyltransferase): involved in, IBA; IEA
- estA (esterase): involved in, IMP PMID:17631636
- ppx (exopolyphosphatase): involved in, IMP PMID:24275100

Further genes annotated to more specific terms (25):
- lpxD (UDP-3-O-acylglucosamine N-acyltransferase)
- kdsA (2-dehydro-3-deoxyphosphooctonate aldolase)
- arnF (4-amino-4-deoxy-L-arabinose-phosphoundecaprenol flippase subunit ArnF)
- rhlA (rhamnosyltransferase subunit A)
- arnD (4-deoxy-4-formamido-L-arabinose-phosphoundecaprenol deformylase ArnD)
- fabZ (3-hydroxyacyl-[acyl-carrier-protein] dehydratase FabZ)
- PA1869 (acyl carrier protein)
- arnE (4-amino-4-deoxy-L-arabinose-phosphoundecaprenol flippase subunit ArnE)
- PA3219 (hypothetical protein)
- glmU (bifunctional glucosamine-1-phosphate acetyltransferase/N-acetylglucosamine-1-phosphate uridyltransferase)
- PA1792 (UDP-2,3-diacylglucosamine hydrolase)
- waaA (3-deoxy-D-manno-octulosonic acid transferase)
- PA5174 (beta-ketoacyl synthase)
- acpP (acyl carrier protein)
- PA5488 (hypothetical protein)
- PA5002 (hypothetical protein)
- arnC (undecaprenyl-phosphate 4-deoxy-4-formamido-L-arabinose transferase)
- PA3334 (acyl carrier protein)
- lpxK (tetraacyldisaccharide 4'-kinase)
- arnT (4-amino-4-deoxy-L-arabinose lipid A transferase)
- msbA (transporter MsbA)
- lpxA (acyl-[acyl-carrier-protein]--UDP-N-acetylglucosamine O-acyltransferase)
- lpxB (lipid-A-disaccharide synthase)
- PA3958 (hypothetical protein)
- lpxC (UDP-3-O-[3-hydroxymyristoyl] N-acetylglucosamine deacetylase)

Identifier: GO:0009247
Synonyms: glycolipid anabolism; glycolipid biosynthesis; glycolipid formation; glycolipid synthesis
Parent terms: is a glycolipid metabolic process; is a lipid biosynthetic process; is a carbohydrate derivative biosynthetic process
Child terms with annotated genes: GPI anchor biosynthetic process (3); lipid A biosynthetic process (22); Kdo2-lipid A biosynthetic process (2); 4-amino-4-deoxy-alpha-L-arabinopyranosyl undecaprenyl phosphate biosynthetic process (2); rhamnolipid biosynthesis (1)
